Organism: Homo sapiens
Source: DisGeNET, all sources
Class: Mental or Behavioral Dysfunction

Score 0.1 to 0.3 (13):
- CTSH (cathepsin H)
- HCRT (hypocretin neuropeptide precursor)
- HLA-DQB1 (major histocompatibility complex, class II, DQ beta 1)
- HLA-DRB1 (major histocompatibility complex, class II, DR beta 1)
- MEN1 (menin 1)
- MOG (myelin oligodendrocyte glycoprotein)
- NF2 (NF2, moesin-ezrin-radixin like (MERLIN) tumor suppressor)
- P2RY11 (purinergic receptor P2Y11)
- PDGFB (platelet derived growth factor subunit B)
- SMARCB1 (SWI/SNF related BAF chromatin remodeling complex subunit B1)
- TNFSF4 (TNF superfamily member 4)
- ZNF365 (zinc finger protein 365)
- SUFU (SUFU negative regulator of hedgehog signaling)

Score below 0.1, mostly text-mined (3):
- BDNF (brain derived neurotrophic factor)
- AZIN2 (antizyme inhibitor 2)
- GADL1 (GAD like acidic amino acid decarboxylase 1)

Disease: Amnesia, Transient Global
UMLS: C0338591
